T follicular helper(Tfh) cell, Lymph node, Hodgkin Lymphoma
Homo sapiens, CellMarker 2.0

Cell Ontology: CL:0002038
Papers: Single-Cell Transcriptome Analysis Reveals Disease-Defining T-cell Subsets in the Tumor Microenvironment of Classic Hodgkin Lymphoma. Cancer discovery 2019 (PMID 31857391)
Tissue: Lymph node
Condition: Hodgkin Lymphoma

Marker genes (3):
- BCL6 (BCL6 transcription repressor): experiment (PMID 31857391)
- PDCD1 (programmed cell death 1): experiment (PMID 31857391)
- CXCR5 (C-X-C motif chemokine receptor 5): experiment (PMID 31857391)
